ZNF135 (zinc finger protein 135)
Homo sapiens, TFLink, small- and large-scale evidence

Targets (1):
- CDKN2A (cyclin dependent kinase inhibitor 2A)
